Set: GTP biosynthetic process (GO:0006183)
Species: Drosophila melanogaster
Database: FlyEnrichr library GO Biological Process GeneRIF
Set type: genes linked to the term through PubMed papers that mention both

Genes (19):
Cog7, Dop1R2, fra, Icmt, N, pbl, Rab1, Rab35, Rab7, Rab8, RhoGEF2, RhoGEF3, sau, shg, spdo, spen, strat, tum, Yif1
